# Slc22a23

Organism: Mus musculus
Source: miEAA, miRTarBase mature

microRNAs (6):
mmu-let-7b-5p mmu-miR-149-5p mmu-miR-181a-5p mmu-miR-24-3p mmu-miR-324-3p mmu-miR-7b-5p
